Myelopathic Muscular Atrophy
Homo sapiens, Harmonizome dataset DisGeNET Gene-Disease Associations

Link: https://www.disgenet.org/browser/0/1/0/C0270765
Set type: disease
Association: gene-disease associations curated from genetic association studies
Measurement: genetic association by data aggregation from genome-wide association and other genetic association studies

Genes (7):
- SMN1 (survival of motor neuron 1, telomeric)
- SMN2 (survival of motor neuron 2, centromeric)
- SNRPN (small nuclear ribonucleoprotein polypeptide N)
- SNURF (SNRPN upstream open reading frame)
- STMN1 (stathmin 1)
- TRPV4 (transient receptor potential cation channel subfamily V member 4)
- VAPB (VAMP associated protein B and C)
